Organism: Homo sapiens
Source: DisGeNET, all sources
Class: Mental or Behavioral Dysfunction

Score 0.1 to 0.3 (8):
GRN, MAPT, PSEN1, VCP, CHMP2B, TREM2, TMEM106B, C9orf72

Disease: Spoken Word Recognition Deficit
UMLS: C4072928
